# childhood acute lymphocytic leukemia

Organism: Homo sapiens
Source: Rat Genome Database disease ontology annotations
Evidence codes: IDA direct assay; IEP expression pattern

An acute lymphocytic leukemia occurring during childhood.

Genes annotated directly (2):
- CTCF (CCCTC-binding factor): disease progression, IEP PMID:24393203
- TES (testin LIM domain protein): IDA PMID:20573277

Further genes annotated to more specific terms (1):
- GATA3 (GATA binding protein 3)

Identifier: DOID:0080144
Synonyms: childhood acute lymphoblastic leukemia; childhood ALL
Parent terms: is a childhood leukemia; is a acute lymphoblastic leukemia
Child terms with annotated genes: childhood B-cell acute lymphoblastic leukemia (1)
